CNOT8
Homo sapiens, miEAA, NPInter mature

microRNAs (54):
- hsa-miR-100-3p
- hsa-miR-105-3p
- hsa-miR-106a-3p
- hsa-miR-106b-3p
- hsa-miR-10b-3p
- hsa-miR-1179
- hsa-miR-1183
- hsa-miR-1272
- hsa-miR-1282
- hsa-miR-1283
- hsa-miR-1322
- hsa-miR-153-3p
- hsa-miR-17-3p
- hsa-miR-183-3p
- hsa-miR-205-3p
- hsa-miR-20a-3p
- hsa-miR-20b-3p
- hsa-miR-29b-2-5p
- hsa-miR-302a-3p
- hsa-miR-302b-3p
- hsa-miR-302c-3p
- hsa-miR-302d-3p
- hsa-miR-30a-3p
- hsa-miR-30d-3p
- hsa-miR-30e-3p
- hsa-miR-3120-3p
- hsa-miR-3132
- hsa-miR-3140-3p
- hsa-miR-3157-5p
- hsa-miR-3174
- hsa-miR-33a-3p
- hsa-miR-377-3p
- hsa-miR-379-3p
- hsa-miR-4282
- hsa-miR-4291
- hsa-miR-4311
- hsa-miR-4328
- hsa-miR-448
- hsa-miR-493-3p
- hsa-miR-504-5p
- hsa-miR-505-3p
- hsa-miR-508-3p
- hsa-miR-513a-3p
- hsa-miR-520d-3p
- hsa-miR-520g-3p
- hsa-miR-520h
- hsa-miR-524-3p
- hsa-miR-542-3p
- hsa-miR-545-3p
- hsa-miR-548t-5p
- hsa-miR-587
- hsa-miR-595
- hsa-miR-607
- hsa-miR-664a-3p
